Organism: Drosophila melanogaster
Source: FlyEnrichr library GO Biological Process 2018
Set type: genes annotated to a Gene Ontology biological process

Genes (13):
- Unr (Upstream of N-ras)
- msl-2 (male-specific lethal 2)
- Dcr-2 (Dicer-2)
- scf (supercoiling factor)
- msl-1 (male-specific lethal 1)
- msl-3 (male-specific lethal 3)
- Elp1 (Elongator complex protein 1)
- AGO2 (Argonaute 2)
- mle (maleless)
- Su(var)3-7 (Suppressor of variegation 3-7)
- mof (males absent on the first)
- dop (drop out)
- loqs (loquacious)

Gene set: dosage compensation by hyperactivation of X chromosome (GO:0009047)
